ADP-L-glycero-beta-D-manno-heptose biosynthetic process
Pseudomonas aeruginosa PAO1, Gene Ontology annotations

The chemical reactions and pathways resulting in the formation of ADP-L-glycero-beta-D-manno-heptose, an ADP-L-glycero-D-manno-heptose having beta-configuration at the anomeric centre of the heptose. ADP-L-glycero-beta-D-manno-heptose (also called ADP-L-beta-D-heptose or ADP-L-glycero-D-manno-heptose) is a nucleotide-sugar precursor of the inner core lipopolysaccharide (LPS) from D-glycero-beta-D-manno-heptose 7-phosphate.

Identifier: GO:0097171
Synonyms: ADP-L-glycero-beta-D-manno-heptose anabolism; ADP-L-glycero-beta-D-manno-heptose biosynthesis; ADP-L-glycero-beta-D-manno-heptose formation; ADP-L-glycero-beta-D-manno-heptose synthesis
Parent terms: is a nucleotide-sugar biosynthetic process
Aspect: biological process
Evidence codes: IEA electronic annotation

Genes annotated directly (3):
- PA0006 (D-glycero-beta-D-manno-heptose-1,7-bisphosphate 7-phosphatase): involved in, IEA
- rfaD (ADP-L-glycero-D-mannoheptose-6-epimerase): involved in, IEA
- rfaE (bifunctional heptose 7-phosphate kinase/heptose 1-phosphate adenyltransferase): involved in, IEA
